# acute necrotizing pancreatitis

Organism: Xenopus laevis
Source: Alliance of Genome Resources disease annotations
Evidence codes: IEA electronic annotation

An acute pancreatitis that is characterized by one or more areas of necrosis in the pancreas with varying degree of involvement of the surrounding tissues or organ systems.

Associated genes (2):
- serpine1.S (serpin peptidase inhibitor, clade E (nexin, plasminogen activator inhibitor type 1), member 1 S homeolog): marker via orthology, IEA based on SERPINE1 (Hsa)
- serpine1.L (serpin peptidase inhibitor, clade E (nexin, plasminogen activator inhibitor type 1), member 1 L homeolog): marker via orthology, IEA based on SERPINE1 (Hsa)

Identifier: DOID:0080998
Synonyms: necrotizing pancreatitis
Parent terms: is a acute pancreatitis
